# MP_DELAYED_EMBRYO_TURNING

Organism: Mus musculus
Source: MSigDB 2026.2.Mm, Mammalian Phenotype Ontology

completion of axial rotation occurs later than in controls but is eventually completed

Members (22):
Ift57, Wdr35, Mpi, Mesp1, Mbd4, Rev3l, Wasl, Ilk, Scrib, Lmo2, Smg1, Bmp8b, Dph3, Numb, Tmem70, Pgp, Ift122, Tcof1, Arnt, Cluap1, Chd7, Rapgef2

Exact source: MP:0004188
